PCSK9
Homo sapiens, Harmonizome dataset Pathway Commons Protein-Protein Interactions

proprotein convertase subtilisin/kexin type 9. This gene encodes a member of the subtilisin-like proprotein convertase family, which includes proteases that process protein and peptide precursors trafficking through regulated or constitutive branches of the secretory pathway. The encoded protein undergoes an autocatalytic processing event with its prosegment in the ER and is constitutively secreted as an inactive protease into the extracellular matrix and trans-Golgi network. It is expressed in liver, intestine and kidney tissues and escorts specific receptors for lysosomal degradation. It plays a role in cholesterol and fatty acid metabolism. Mutations in this gene have been associated with autosomal dominant familial hypercholesterolemia. Alternative splicing results in multiple transcript variants. [provided by RefSeq, Feb 2014] (NCBI Entrez Gene Database, 255738)

Link: http://www.ncbi.nlm.nih.gov/gene/255738
Set type: interacting protein
Association: protein-protein associations from low-throughput or high-throughput protein-protein interaction data
Measurement: association by data aggregation

Genes (4):
- ANXA2 (annexin A2)
- BACE1 (beta-secretase 1)
- LDLR (low density lipoprotein receptor)
- UBC (ubiquitin C)
